PLM
Caenorhabditis elegans, WormBase anatomy annotations

Neuron class of two posterior sensory neurons that transduce touch stimuli.

Identifier: WBbt:0005490
Parent terms: is a touch receptor neuron
Child terms with annotated genes: PLMR (766); PLML (767)
Further genes annotated only to more specific terms: 507

Genes expressed here: enriched, WBPaper00040420 (140):
R12B2.2, C35A11.4, F32B5.2, F08G12.5, ceh-22, dop-3, srh-276, cka-2, R04B5.6, Y69E1A.8, F59G1.4, T05A10.6, F21D9.4, anmt-3, lgc-11, C01H6.3, phat-4, ZK666.8, lgc-37, sru-28, phat-7, ttr-37, phat-5, ccdc-149, F28C6.5,
gsto-3, spp-6, gur-3, frpr-11, K08H2.5, F07C4.11, C35D10.12, K08D9.4, F56F11.2, F40E10.5, ssu-2, ncx-4, C08E8.1, D1086.1, F58F9.3, phat-2, pals-25, smg-1, fbxa-144, nas-6, col-131, C15C8.5, ugt-46, Y47D9A.5, F09E10.6,
spin-2, cex-2, hadb-1, maoc-1, R01E6.2, tig-2, lev-11, Y49E10.8, F52G3.5, nep-16, F41G3.10, W03G11.3, tni-3, ceh-33, idpp-6, kqt-3, K08F9.3, F01D5.8, sars-2, T14B4.8, T13H5.1, C03B1.4, nduf-2.2, T05B9.2, Y40C7B.4,
srlf-4, E02A10.3, F15D4.4, fut-1, ceh-19, mec-19, B0507.3, F30F8.5, clec-147, sru-27, dop-2, C17G10.7, F01G10.6, spp-7, F23H11.7, Y40H7A.4, tnc-2, K09C8.2, idpc-2, B0507.4, stn-1, Y73C8B.1, zig-12, srp-8, kin-19,
F56A11.4, C34F11.2, tsp-16, R02F11.1, hst-3.1, pri-2, K08E4.2, K05B2.4, idhg-2, chil-24, W03F8.6, calu-2, dnj-2, npr-25, abhd-3.1, F45E10.2, C03B1.3, F42H11.1, W10C8.4, F47B3.5, F54B11.9, F42A9.9, F09G8.5, lurp-1, F46C5.2,
hst-2, ZC487.1, pifk-1B, lec-7, dop-5, F38B6.2, phat-6, idpb-4, far-3, fbxa-158, dmsr-7, F26F12.4, Y38F1A.1, ND5, ttr-28

Genes expressed here: enriched, WBPaper00040420; WBPaper00050344 (28):
- F59B8.1 (Daxx;SPX domain-containing protein;uncharacterized protein)
- pgal-1 (putative peptidyl-alpha-hydroxyglycine alpha-amidating lyase pgal-1)
- poml-1 (PON (paraoxonase) and MEC-6 Like)
- syx-3 (Putative syntaxin-3)
- F31A3.3 (uncharacterized protein)
- twk-28 (Potassium channel domain-containing protein)
- kqt-1 (Potassium voltage-gated channel subfamily KQT member 5)
- twk-43 (Potassium channel domain-containing protein)
- acp-2 (ACid Phosphatase family)
- C05G5.3 (Matrix-remodeling-associated protein 7 helical domain-containing protein)
- ZK792.7 (Calcineurin-like phosphoesterase domain-containing protein;Inner membrane protein)
- ncs-7 (EF-hand domain-containing protein)
- F10A3.11 (PAN-3 domain-containing protein)
- lgc-12 (Ligand-Gated ion Channel)
- sro-1 (G-protein coupled receptors family 1 profile domain-containing protein)
- drn-1 (GTP-binding protein drn-1)
- jkk-1 (Dual specificity mitogen-activated protein kinase kinase jkk-1)
- ncs-4 (EF-hand domain-containing protein)
- W08A12.2 (Neuropeptide-Like Protein)
- mig-18 (Abnormal cell migration protein 18)
- gcy-35 (Guanylate cyclase domain-containing protein;Soluble guanylate cyclase gcy-35)
- mps-1 (MiRP K channel accessory Subunit)
- mec-14 (NADP-dependent oxidoreductase domain-containing protein)
- ceh-18 (Homeobox protein ceh-18;POU domain protein)
- ttr-29 (Transthyretin-like family protein)
- mlt-2 (ANK_REP_REGION domain-containing protein)
- ndx-1 (Putative nudix hydrolase 1)
- rpa-2 (Replication protein A C-terminal domain-containing protein)

Genes expressed here: enriched, WBPaper00040420; WBPaper00061651 (4):
alr-1, gab-1, mec-3, unc-24

Genes expressed here: enriched, WBPaper00040420; WBPaper00050344; WBPaper00061651 (26):
- C03A3.3 (Metallo-beta-lactamase domain-containing protein)
- C10B5.3 (uncharacterized protein)
- cpna-4 (Copine C-terminal domain-containing protein)
- E01G6.2 (uncharacterized protein)
- glb-3 (Globin domain-containing protein)
- gly-12 (Alpha-1,3-mannosyl-glycoprotein 2-beta-N-acetylglucosaminyltransferase)
- kvs-4 (BTB domain-containing protein;putative voltage-gated potassium channel subunit kvs-4)
- lea-1 (Plant Late Embryo Abundant (LEA) related)
- mec-1 (BPTI/Kunitz inhibitor domain-containing protein;CRE-MEC-1 protein;Papilin)
- mec-10 (Degenerin mec-10)
- mec-12 (Detyrosinated tubulin alpha-3 chain)
- mec-17 (Alpha-tubulin N-acetyltransferase 1;N-acetyltransferase domain-containing protein)
- mec-18 (AMP-binding domain-containing protein)
- mec-2 (Band 7 domain-containing protein;Mechanosensory protein 2)
- mec-4 (Degenerin mec-4)
- mec-7 (Tubulin beta-1 chain)
- mec-9 (Kunitz/Bovine pancreatic trypsin inhibitor domain protein)
- mtd-1 (Protein mtd-1)
- nlp-69 (Neuropeptide-Like Protein)
- nssp-76 (Activin_recp domain-containing protein)
- ptl-1 (Microtubule-associated protein)
- ric-4 (Synaptosomal-associated protein)
- snt-6 (C2 domain-containing protein)
- sre-4 (Serpentine Receptor, class E (Epsilon))
- T23C6.4 (Caprin-1_dimer domain-containing protein)
- twk-10 (Potassium channel domain-containing protein)

Genes expressed here: enriched, WBPaper00050344 (1576):
aak-2, aakb-1, abcf-2, abhd-14, abl-1, abts-4, abu-13, acaa-2, acbp-3, acbp-8, acdh-10, acdh-2, acox-1.2, acp-1, acs-4, acsd-1, act-2, acy-1, adk-1, adr-1, aex-2, affl-2, agmo-1, aip-1, aipr-1,
akap-1, akt-1, aldo-1, algn-12, alh-3, alh-4, alh-9, alx-1, aly-1, aman-2, amdh-1, amph-1, amt-3, anr-35, apl-1, apm-1, app-1, aps-1, aps-2, aptf-2, arcp-1, arf-1, arf-5, arl-1, arl-5,
arp-1, arrd-14, arrd-19, asb-2, asd-2, asg-2, ash-2, asna-1, atf-4, atf-7, atfs-1, atg-5, atg-7, atp-3, atp-4, atp-6, ave-1, B0205.13, B0228.6, B0250.8, B0361.9, B0410.3, B0416.7, B0496.11, B0546.4,
bar-1, bath-42, bbln-1, bcc-1, bed-3, bli-2, bre-5, brp-1, btb-14, bug-1, bus-10, bus-18, bus-22, bus-6, C01A2.4, C01B10.3, C01C10.2, C01G6.4, C02E7.6, C02F4.4, C02F5.14, C03B1.10, C04A11.5, C04F1.1, C04F12.8,
C05C8.7, C05C9.2, C06B3.6, C06B3.7, C06C3.10, C06C3.4, C06C3.9, C07A9.13, C07C7.1, C07H6.2, C08E8.10, C08E8.5, C08E8.9, C08F8.9, C08G9.1, C09D4.1, C09F5.1, C09G1.4, C09G9.3, C11D2.3, C11E4.6, C11H1.9, C14A4.8, C14B9.10, C14C11.1,
C14C11.7, C14H10.2, C14H10.3, C15F1.1, C15H9.5, C16B8.2, C16H3.3, C17B7.2, C17H12.10, C17H12.37, C18B2.4, C18D11.1, C23F12.4, C23G10.2, C23H3.5, C24A8.6, C24D10.4, C24H10.3, C25B8.8, C25E10.12, C25E10.5, C25F9.2, C26B9.2, C26B9.3, C26B9.6,
C27B7.7, C28H8.2, C29F7.3, C29F9.6, C30F12.2, C30F2.2, C30F8.3, C30G4.4, C30H6.9, C31H5.4, C32D5.12, C32D5.8, C33D3.3, C33D9.3, C33G3.6, C34B2.11, C34C6.3, C35A5.11, C35A5.6, C35B1.2, C35D10.17, C35E7.2, C37C3.2, C38C6.3, C38C6.5,
C38D9.2, C38H2.3, C44B7.7, C45E5.1, C45G7.4, C46F11.6, C46H11.10, C47E12.14, C47E12.9, C48B4.3, C49H3.16, C50A2.3, C50B6.9, C50B8.4, C50D2.2, C50E3.15, C50E3.6, C50F4.16, C50F7.5, C52G5.2, C54G4.5, C55A6.6, C56A3.4, C56G2.15, cab-1,
cah-2, cal-1, cal-2, cap-1, cap-2, casc-3, casy-1, catp-8, cblc-1, cbs-1, CC8.2, ccg-1, cdc-25.2, cdh-3, cdk-11.2, cdk-12, cdk-2, cdr-1, cdr-4, cdr-6, cebp-1, ced-10, ced-5, ced-7, ced-8,
cee-1, ceh-20, ceh-48, cfap-36, cfim-1, cgp-1, chd-3, chd-7, che-1, chp-1, cif-1, ckb-4, ckr-1, clc-6, clec-180, clh-1, clp-4, cnc-10, cnc-3, cnnm-1, cogc-5, col-111, col-113, col-166, col-172,
col-174, col-182, col-186, col-34, col-41, col-45, col-48, col-53, col-61, col-73, copd-1, cope-1, copz-1, coq-1, coq-3, cox-18, cox-4, cpd-1, cpf-2, cpin-1, cpn-2, cpr-2, cpx-1, crmb-1, csb-1,
csn-3, cst-2, ctc-1, ctc-2, ctc-3, cth-2, ctl-1, cua-1, cuc-1, cul-5, cutc-1, cuti-1, cutl-27, cutl-28, cutl-4, cutl-6, cutl-8, cwp-5, cyc-2.1, cyp-13A10, cysl-1, D1022.2, D1069.3, D2007.2, D2023.1,
D2024.5, D2063.1, daf-16, daf-31, daf-38, dao-3, dap-1, dbd-19, dbd-2, dbd-3, dbd-4, dbd-7, dbd-8, dcs-1, dct-6, ddp-1, ddx-17, deg-1, del-2, des-2, dgn-1, DH11.2, dhfr-1, dhs-17, dhs-21,
dhs-5, dhs-8, dib-1, die-1, dkf-1, dlat-1, dlat-2, dlc-3, dlst-1, dmd-4, dmd-7, dmsr-1, dmsr-5, dnc-3, dnj-12, dnj-13, dnj-20, dnj-21, dohh-1, dop-1, dop-6, dpf-1, dpf-2, dpm-3, dpsm-1,
dpt-1, dpy-11, dre-1, dsh-1, dyc-1, dyci-1, E01G4.6, E02H1.5, E04F6.8, E04F6.9, eak-4, ech-6, eea-1, efk-1, efn-2, EGAP5.1, egl-21, egl-3, egl-30, egl-44, egl-5, egl-8, eif-1, eif-1.A, eif-3.G,
eif-3.J, eif-3.K, eipr-1, ell-1, emc-6, epac-1, epg-8, epg-9, epn-1, erd-2.1, erfa-3, F02E9.5, F07C3.3, F07E5.7, F08B12.4, F08G5.3, F09E5.7, F09F3.14, F10B5.2, F10E7.9, F10E9.10, F10G2.7, F10G8.8, F11E6.8, F12A10.1,
F13A7.11, F13B9.2, F13D11.4, F13D12.3, F13D12.8, F13E6.1, F13E9.11, F13E9.13, F13H10.1, F13H6.5, F15E6.4, F15E6.9, F15G9.1, F15G9.6, F16A11.1, F16A11.9, F16B3.3, F16F9.3, F16H6.4, F17A9.4, F17E5.2, F18E3.11, F18E3.12, F18E3.13, F18E9.1,
F19B10.4, F19B2.6, F19C6.2, F19G12.10, F20A1.6, F20D12.7, F20D6.5, F20G2.3, F21C10.10, F21C10.13, F21C10.9, F21D5.5, F22D6.15, F22E12.1, F22E5.13, F22E5.17, F22F7.2, F22H10.6, F23B12.4, F23D12.3, F25B4.7, F25B5.6, F25E5.8, F26A3.4, F26D11.12,
F26E4.2, F26F12.5, F26G1.10, F27C1.11, F27C1.2, F28H1.4, F28H7.8, F29C6.1, F29G6.1, F30F8.9, F31E3.6, F32A5.8, F32D1.11, F32D8.7, F33C8.4, F33D4.4, F33D4.6, F35B3.7, F35C11.6, F36A2.3, F36G3.2, F37A4.1, F37A4.6, F37A8.5, F37C12.21,
F37C4.5, F37F2.2, F38A6.4, F38G1.3, F39D8.3, F40A3.6, F40D4.13, F40F4.7, F40F8.5, F41E6.8, F41E7.9, F41H10.12, F41H10.4, F42C5.9, F43G6.8, F43H9.4, F44A6.4, F44A6.5, F44B9.2, F44E2.4, F44E2.9, F44E5.4, F44E5.5, F45D3.2, F45D3.3,
F45D3.4, F45F2.10, F46B6.5, F46C5.10, F46F2.12, F46H5.5, F47B10.5, F47B8.8, F47D12.6, F47D12.9, F48F7.5, F48F7.6, F49C5.12, F49H12.3, F52B10.3, F52B11.5, F52D2.5, F52E1.2, F52E4.5, F52H2.1, F52H2.3, F53A10.2, F53A3.1, F53B3.6, F53C3.4,
F53C3.5, F53F1.2, F53F10.1, F53F8.6, F53H1.3, F54B11.14, F54C8.7, F55A11.6, F55C12.6, F55D12.1, F55D12.2, F55H12.2, F56C9.10, F56H9.2, F57B9.1, F57F5.3, F57G12.1, F57G12.2, F58B4.2, F58E2.4, F58E6.13, F58H1.5, F58H1.7, F59A7.2, F59A7.5,
F59B10.2, F59C12.3, F59D12.3, F59F5.7, far-2, far-6, farl-11, fars-3, fat-5, fau-1, fbp-1, fbxa-108, fbxa-116, fbxa-150, fbxa-167, fbxa-168, fbxa-188, fbxa-209, fbxa-216, fbxa-24, fbxa-35, fbxa-65, fbxa-90, fbxb-7, fbxc-52,
feh-1, fip-5, fis-2, fkb-2, fkh-10, fkh-8, flap-1, flp-10, flp-15, flp-4, flp-9, fmo-3, fmo-4, folt-1, fozi-1, frm-4, frm-7, frpr-12, frpr-17, fut-6, gar-3, gbf-1, gbh-1, gbh-2, gcc-2,
gcs-1, gcsh-1, gcst-1, gcy-19, gcy-22, gcy-23, gcy-3, gcy-8, gdh-1, gdi-1, gegf-1, gei-13, gei-6, gfrp-1, glam-3, glb-11, glb-17, glb-18, glb-23, glb-24, glf-1, glod-4, glr-1, glr-3, glrx-3,
gly-20, gly-6, gmap-1, gna-1, gob-1, golg-4, got-1.2, gpa-12, gpa-16, gpap-1, gpch-1, gpd-2, gpi-1, grd-1, grd-10, grd-2, grd-3, grl-10, grl-14, grl-2, grl-3, grl-5, grl-7, grp-1, gsk-3,
gsp-1, gst-31, gst-33, gst-39, gtf-2H5, gtnt-2, gtnt-48, gyf-1, gyg-1, H03E18.1, H05C05.4, H09G03.1, H10E21.5, H18N23.2, H35N09.1, H40L08.1, hach-1, haf-7, haly-1, ham-1, hen-1, hex-1, hhat-1, hif-1, hil-3,
hint-1, hipr-1, his-10, his-11, his-12, his-14, his-16, his-25, his-26, his-35, his-37, his-41, his-43, his-45, his-59, his-63, his-64, his-71, his-73, hlb-1, hlh-30, hmg-11, hmit-1.1, hmit-1.3, hmr-1,
hot-4, hot-9, hpd-1, hpl-1, hpo-18, hpo-26, hpo-28, hpo-40, hrg-2, hrpr-1, hrpu-1, hse-5, hsp-1, hsp-16.1, hsp-16.11, hsp-16.41, hsp-16.48, hsp-16.49, hst-1, hum-4, ida-1, idh-1, idh-2, ifas-1, ifb-1,
ife-2, iff-2, ifg-1, ift-81, ifta-1, ikb-1, ile-1, ilys-4, ing-3, inos-1, ins-13, ins-22, ins-23, ins-26, ins-3, ins-35, ins-4, intk-1, inx-12, inx-19, ipgm-1, irk-3, iscu-1, isp-1, jip-1,
K01A2.10, K01A2.4, K01A2.5, K02D10.1, K02E11.4, K02E11.7, K02F2.5, K02G10.15, K02G10.5, K04A8.19, K04A8.2, K04G2.7, K04G2.9, K05C4.2, K05F1.6, K06A4.2, K06H7.2, K07A1.3, K07H8.2, K08C7.7, K08E5.5, K08H10.10, K09A11.1, K09E2.2, K09E2.3,
K09E9.12, K09F6.10, K09F6.13, K09G1.1, K10B3.1, K10D3.6, K11D12.7, K11H12.7, K12H4.5, kal-1, kat-1, kcc-2, kcnl-3, kin-29, klc-2, klf-1, klp-4, kola-1, lact-5, lars-1, lbp-7, lec-5, lem-3, let-70, let-805,
lgc-27, lgc-31, lido-11, lido-12, lido-15, lido-8, lido-9, lin-18, lin-29, lin-33, lin-42, lin-44, lin-8, lips-17, lips-3, lips-9, lir-1, lit-1, lon-3, lron-3, lsm-4, ltd-1, M02A10.1, M02E1.1, M03E7.2,
M03F4.6, M04B2.7, M04C9.1, M04F3.4, M05D6.5, M106.3, M18.6, M57.2, M60.4, M7.12, M7.8, mab-21, mab-5, mab-9, madf-5, mag-1, magu-4, mai-2, mak-2, mam-8, maph-1.1, mars-2, math-38, mbd-2, mbf-1,
mboa-1, mboa-2, mboa-6, mdh-2, mdt-1.2, mdt-18, mdt-27, mec-6, memb-1, mep-1, metr-1, mfsd-11, mfsd-6, micu-3, mig-10, mig-5, mig-6, mks-6, mlc-5, mlcd-1, mlst-8, mlt-8, mmab-1, mnr-1, moa-2,
mon-2, mpc-1, mps-2, mpz-1, mrp-2, mrpl-17, mrpl-19, mrpl-53, mrpl-54, mrps-18B, mrps-7, msra-1, mthf-1, mtl-1, mtl-2, mtrr-1, mua-3, mua-6, mxl-3, myrf-1, mys-1, mzt-1, nape-2, nas-28, natc-3,
ncs-1, ndnf-1, ndua-2, ndua-5, ndua-8, ndub-3, ndub-8, ndx-6, ndx-7, ned-8, nekl-2, nekl-3, nekl-4, nep-18, nex-2, nex-4, nfki-1, nhr-1, nhr-100, nhr-101, nhr-102, nhr-109, nhr-134, nhr-138, nhr-158,
nhr-159, nhr-16, nhr-162, nhr-167, nhr-176, nhr-182, nhr-20, nhr-21, nhr-215, nhr-238, nhr-245, nhr-25, nhr-258, nhr-26, nhr-263, nhr-268, nhr-273, nhr-283, nhr-38, nhr-4, nhr-40, nhr-43, nhr-48, nhr-68, nhr-73,
nhr-87, nhr-9, nhr-95, nhr-97, nimk-1, nish-1, nkb-1, nlf-1, nlp-29, nlp-3, nlp-30, nlp-31, nlp-5, nlp-57, nlp-60, nlp-78, nlp-91, npr-21, npr-36, npr-44, nrf-5, nrx-1, nspe-1, nspe-7, nssp-12,
nssp-20, nssp-28, nssp-29, nssp-33, nssp-35, nssp-37, nssp-61, nssp-62, nssp-63, ntc-1, ntr-1, nud-2, nuo-4, nyn-2, oac-1, oac-46, odr-8, ogt-1, otub-1, otub-2, pac-1, pah-1, pak-1, pals-22, pals-31,
pals-9, pan-1, pars-1, pas-3, pat-4, pat-6, pbo-5, pbs-2, pbs-5, pbs-7, pcca-1, pcyt-1, pde-4, pdfr-1, pdi-2, pelo-1, pfn-2, pghm-1, pgk-1, pgm-2, pgph-1, pgph-3, phdh-1, phf-34, phg-1,
phka-1, piki-1, pkc-2, pld-1, plpr-1, plrg-1, pmk-3, pmp-3, pmpl-1, pmt-2, pnc-1, popl-7, ppfr-1, pph-4.1, ppm-2, pps-1, pqn-18, pqn-21, pqn-35, prdh-1, prdx-2, prk-1, prp-18, ptp-1, ptr-10,
ptr-17, ptr-4, ptr-5, pugs-1, pugs-2, pugs-9, pxl-1, pycr-1, pyk-2, qdpr-1, qua-1, R01B10.3, R01H2.7, R02D5.1, R02E4.3, R02F2.1, R04F11.2, R05A10.2, R05A10.4, R05D7.3, R05G9R.1, R06C1.4, R07B1.13, R07B7.10, R07E3.4,
R07E3.6, R07E4.1, R07E4.3, R07E5.17, R07G3.7, R07G3.8, R07H5.9, R08A2.7, R09A8.5, R09E12.9, R102.11, R10E12.2, R11H6.2, R13D11.4, R13H4.5, R144.3, R151.10, R166.2, R53.8, rab-1, rab-11.1, rab-14, rab-33, rab-8, rabi-1,
rack-1, rad-23, raga-1, ram-5, rap-3, ras-1, ras-2, rbc-2, rbg-1, rbg-3, rbr-2, rfgp-1, rfgp-2, rfip-1, rfk-1, rhgf-2, ribo-1, ric-3, ric-7, rif-1.1, rig-4, rme-1, rol-6, rol-8, romo-1,
rpl-10L, rpl-18, rpl-23A.1, rpl-26, rpl-30, rpl-31, rpl-32, rpl-34, rpl-35, rpl-36A, rpl-39, rplp-2.1, rplp-2.2, rpn-6.1, rps-10, rps-11, rps-15, rps-20, rps-25, rps-7, rsbp-1, rsd-3, rskn-1, rsu-1, rsy-1,
rund-1, saeg-1, saeg-2, sams-1, saps-1, sax-1, sax-3, sbt-1, sca-1, scav-2, sdpn-1, sds-22, sec-16A.2, sec-22, sec-24.1, sec-3, sec-61.B, sec-61.G, sedl-1, sem-2, serp-1.1, set-10, set-18, sex-1, sftb-1,
sfxn-2, sgt-1, sir-2.2, siss-1, skr-1, skr-20, skr-3, slc-17.1, slc-17.8, slc-25A18.1, slc-25A42, slcf-2, sma-10, smex-1, smoc-1, sms-1, sms-2, smu-1, snai-1, snap-1, snap-29, snb-1, snf-11, snf-12, snf-3,
snr-4, snr-7, snt-1, snt-2, snt-4, snx-3, snx-6, soap-1, soc-2, sor-1, spcs-1, spcs-2, spe-15, sphk-1, spi-1, spia-1, spig-1, spig-10, spig-7, spig-9, sprr-2, spsb-1, sqt-1, sqt-3, sqv-4,
srd-18, srd-35, srd-70, srdh-1, srf-5, srg-50, srg-64, sri-20, srlf-28, srlf-31, srlf-32, srp-1, srp-6, srpa-68, srr-1, srr-10, srt-28, srt-53, ssr-2, sta-2, sto-2, str-87, strd-1, strt-7, sucl-2,
sue-1, sup-36, sup-9, svh-11, svop-1, syf-3, syx-2, szy-2, T01C8.2, T01G1.2, T02B11.4, T02E9.5, T03G6.1, T04A11.2, T04A11.5, T04A6.1, T04A6.3, T04A8.7, T04C12.11, T04C12.8, T04F8.3, T05C1.3, T05G5.1, T06E6.10, T07D4.2,
T08G5.3, T09B4.4, T09F5.12, T10B11.5, T11F8.12, T11F9.10, T12G3.2, T13C5.3, T13F2.4, T13H2.7, T14F9.2, T14G8.4, T15B12.1, T16A9.3, T16G1.2, T17H7.7, T19C3.4, T19D12.2, T19D2.3, T20D4.3, T20F5.4, T23G5.3, T24D3.2, T24D5.2, T24H7.8,
T25B6.4, T25D10.4, T26E3.7, T26E4.4, T26H5.8, T27A1.1, T27E4.1, T28A11.2, T28C6.8, T28D6.4, T28F4.1, taap-1, tac-1, taco-1, tag-131, tag-164, tag-325, tag-335, tag-340, tag-68, tald-1, tat-5, tatn-1, tbb-6, tbc-13,
tbc-18, tbx-2, tbx-7, tcer-1, tdo-2, tent-5, tep-1, thoc-1, tmc-1, tmd-2, tmem-145, tmem-258, tni-1, toca-1, tomm-22, tomm-7, tos-1, tpst-1, trf-2, trhr-1, trpp-12, tsct-1, tsen-54, tsp-8, ttll-12,
ttr-16, ttr-18, ttr-24, ttr-6, tub-1, txdc-12.1, txdc-17, txt-11, txt-12, txt-13, txt-17, uaf-1, ubc-13, ubc-16, ubh-1, ubh-2, ubl-5, ubq-2, uda-1, uev-1, uev-3, ufd-1, ufm-1, ugt-14, ugt-32,
ugt-34, ugt-36, ugt-41, ugt-50, ugt-66, ugt-8, unc-103, unc-104, unc-119, unc-120, unc-129, unc-13, unc-130, unc-18, unc-2, unc-23, unc-36, unc-45, unc-50, unc-57, unc-82, unc-95, unc-97, unk-1, upb-1,
urm-1, uroc-1, use-1, usp-5, utp-11, vab-8, vab-9, vha-11, vha-12, vha-13, vha-14, vha-15, vha-17, vha-3, vha-8, vhl-1, vpr-1, vps-22, vps-26, vps-28, vps-32.1, vps-32.2, vps-36, vps-4, vps-60,
vsra-1, vtip-1, W02F12.8, W04E12.7, W04G3.12, W05B5.1, W05E10.2, W05H12.1, W05H7.1, W05H9.3, W06A11.1, W06H8.5, W07A12.4, W09G12.10, wdfy-2, wrt-2, wrt-5, wrt-6, wrt-8, wts-1, wwp-1, xbp-1, xbx-1, xbx-6, xrn-1,
Y102A11A.5, Y105E8A.13, Y11D7A.5, Y18H1A.2, Y18H1A.4, Y22D7AL.11, Y34B4A.7, Y37A1B.7, Y37B11A.3, Y37D8A.6, Y37E3.17, Y38A10A.2, Y38E10A.14, Y38E10A.24, Y39A3B.3, Y39B6A.34, Y39G8B.1, Y40B10A.9, Y41C4A.11, Y41E3.6, Y41E3.7, Y42G9A.2, Y42H9AR.5, Y43F4A.1, Y43F8B.22,
Y43F8C.18, Y44A6C.1, Y44E3A.1, Y45G5AM.4, Y46G5A.29, Y47D3A.20, Y47G6A.19, Y47G6A.35, Y48G8AL.12, Y50D7A.10, Y51A2B.8, Y51H4A.1, Y51H4A.5, Y53F4B.45, Y53H1B.2, Y54G11A.19, Y54G11A.4, Y54G2A.32, Y55B1BR.7, Y57A10A.13, Y57A10A.29, Y57E12AL.6, Y57G11C.31, Y57G11C.33, Y58A7A.2,
Y62E10A.19, Y62E10A.20, Y64H9A.2, Y65B4A.2, Y66A7A.7, Y66D12A.6, Y67A10A.7, Y67D8C.9, Y69A2AR.22, Y69H2.7, Y6D1A.2, Y6G8.9, Y71G12B.13, Y71G12B.17, Y71H2AL.2, Y71H2AM.12, Y73B3A.18, Y73B6BL.27, Y73C8B.2, Y73C8B.3, Y73C8B.9, Y73F8A.5, Y74C10AL.2, Y75B7AL.5, Y76B12C.9,
Y81G3A.4, Y82E9BR.1, Y82E9BR.14, Y87G2A.18, Y9C12A.1, Y9C2UA.1, Y9C9A.16, zak-1, ZC123.1, ZC21.10, ZC395.5, ZC412.3, ZC434.10, ZC434.3, ZC443.3, ZC449.7, ZC581.3, zfp-3, zig-5, zig-6, zip-2, zip-9, zipt-15, ZK1073.2, ZK1098.2,
ZK1127.12, ZK1290.14, ZK1320.9, ZK154.6, ZK180.6, ZK185.2, ZK265.7, ZK328.6, ZK418.11, ZK470.2, ZK546.2, ZK6.8, ZK632.4, ZK652.8, ZK669.2, ZK673.11, ZK686.1, ZK792.1, ZK809.8, ZK899.1, ZK909.3, ZK909.6, zmp-5, znf-598, ztf-23,
zyg-12

Genes expressed here: enriched, WBPaper00050344; WBPaper00061651 (66):
- exc-9 (Cysteine-rich protein 1)
- cls-3 (Protein CLASP-3)
- C06E4.2 (uncharacterized protein)
- tbcb-1 (Tubulin-specific chaperone B)
- C52B9.10 (uncharacterized protein)
- unc-64 (Syntaxin-1A homolog)
- C24A3.2 (Neuropeptide-like peptide 36)
- nlp-50 (Neuropeptide-Like Protein)
- zyx-1 (Zyxin)
- ugt-59 (glucuronosyltransferase)
- nssp-3 (Neuropeptide-Like Protein)
- nlp-55 (Neuropeptide-Like Protein)
- mlck-1 (Protein kinase domain-containing protein)
- hsp-4 (Endoplasmic reticulum chaperone BiP homolog;Heat shock 70 kDa protein D)
- unc-43 (Calcium/calmodulin-dependent protein kinase II association-domain domain-containing protein;Calcium/calmodulin-dependent protein kinase type II)
- M03E7.1 (Major sperm protein)
- C15H9.9 (Protein sleepless)
- nra-1 (Nicotinic receptor-associated protein 1)
- elp-1 (Echinoderm microtubule-associated protein-like elp-1;HELP domain-containing protein)
- ldh-1 (L-lactate dehydrogenase)
- dgk-5 (Diacylglycerol kinase;Putative diacylglycerol kinase K06A1.6)
- flp-16 (GQTFVRF-amide)
- Y97E10C.1 (uncharacterized protein)
- sup-1 (Protein SUP-1)
- ubc-3 (UBC core domain-containing protein;UBIQUITIN_CONJUGAT_2 domain-containing protein)
- F21C10.3 (CX domain-containing protein)
- nssp-7 (Activin_recp domain-containing protein)
- nlp-7 (Neuropeptide-like protein 7)
- eat-6 (Sodium/potassium-transporting ATPase subunit alpha)
- F20D6.8 (GTP-binding protein Rheb)
- unc-54 (Myosin-4)
- oaz-1 (Ornithine decarboxylase antizyme)
- unc-86 (Transcription factor unc-86)
- rga-1 (Rho GTPase-activating protein 68F;Rho-GAP domain-containing protein)
- T10H10.2 (Sulfhydryl oxidase)
- cdka-1 (Cyclin-dependent kinase 5 activator 1)
- glb-27 (Globin domain-containing protein)
- R05C11.4 (Ovule protein;Protein shisa-9)
- tbca-1 (Tubulin-specific chaperone A)
- F26H9.5 (putative phosphoserine aminotransferase)
- nssp-89 (Neuropeptide-Like Protein)
- hsp-16.2 (Heat shock protein hsp-16.2;SHSP domain-containing protein)
- pde-2 (putative 3',5'-cyclic phosphodiesterase pde-2)
- nssp-83 (Neuropeptide-Like Protein)
- znf-474 (C2HC/C3H-type domain-containing protein)
- T24H10.4 (Transmembrane protein 53)
- rcan-1 (Calcipressin-like protein)
- cri-2 (Putative metalloproteinase inhibitor tag-225)
- F26F12.8 (uncharacterized protein)
- lips-1 (Lipase)
- dig-1 (Mesocentin)
- nssp-2 (DUF148 domain-containing protein)
- F36H9.7 (UPAR/Ly6 domain-containing protein)
- T09A5.14 (Neuropeptide-Like Protein)
- Y116F11A.6 (CARD domain-containing protein)
- mec-8 (RRM domain-containing protein)
- chdp-1 (Calponin homology domain-containing protein)
- Y17D7B.4 (uncharacterized protein)
- atat-2 (Alpha-tubulin N-acetyltransferase 2)
- nid-1 (Nidogen)
- flp-20 (FMRF-Like Peptide)
- ins-18 (INSulin related)
- Y94H6A.10 (Ulp1 protease family, C-terminal catalytic domain containing protein)
- lite-1 (High-energy light unresponsive protein 1)
- ptp-3 (Tyrosine-protein phosphatase Lar-like;protein-tyrosine-phosphatase)
- gpc-2 (G protein gamma domain-containing protein)

Genes expressed here: enriched, WBPaper00061651 (38):
- anc-1 (Calponin-homology (CH) domain-containing protein;KASH domain-containing protein;Nuclear anchorage protein 1)
- ath-1 (palmitoyl-protein hydrolase)
- atic-1 (Bifunctional purine biosynthesis protein ATIC;Phosphoribosylaminoimidazolecarboxamide formyltransferase)
- C30E1.9 (ncRNA)
- C53C7.5 (pseudo)
- cct-1 (T-complex protein 1 subunit alpha)
- cct-2 (T-complex protein 1 subunit beta)
- cct-4 (T-complex protein 1 subunit delta)
- cct-5 (T-complex protein 1 subunit epsilon)
- cct-6 (T-complex protein 1 subunit zeta)
- cct-7 (T-complex protein 1 subunit eta)
- coel-1 (Tubulin-specific chaperone cofactor E-like protein)
- cpg-7 (Chondroitin proteoglycan 7)
- daf-14 (Smad-related protein daf-14)
- edc-3 (DFDF domain-containing protein)
- F07H5.3 (pseudo)
- F49E2.5 (Nucleolar protein 16;Translation initiation factor IF-2)
- F54G2.1 (BAI1-associated protein 3)
- ftt-2 (14-3-3 domain-containing protein;14-3-3-like protein 2)
- glb-20 (GLOBIN domain-containing protein)
- gst-1 (Glutathione S-transferase P)
- gst-36 (putative glutathione S-transferase gst-36)
- klp-7 (Kinesin-like protein)
- lgc-39 (Ligand-Gated ion Channel)
- linc-25 (ncRNA)
- nssp-38 (DUF7773 domain-containing protein)
- nssp-57 (TransThyretin-Related family domain)
- nssp-65 (Activin_recp domain-containing protein)
- spc-1 (Spectrin alpha chain)
- T10G3.8 (Cyclin-dependent kinase inhibitor)
- tom-1 (Lethal giant larvae homologue 2 domain-containing protein;V-SNARE coiled-coil homology domain-containing protein)
- unc-44 (AO66 ankyrin;Ankyrin-2;Trans-sialidase;UNC-44;ZU5 domain-containing protein)
- unc-58 (Potassium channel domain-containing protein;Uncoordinated protein 58)
- Y17D7B.7 (pseudo)
- Y43F8C.11 (G_PROTEIN_RECEP_F1_2 domain-containing protein)
- ZC247.1 (63 kDa sperm flagellar membrane protein)
- ZK353.10 (Cell division protein FtsL)
- ZK54.3 (MFS transporter)
